# regulation of CD4-positive, CD25-positive, alpha-beta regulatory T cell differentiation

Organism: Bos taurus
Source: Gene Ontology annotations
Aspect: biological process
Evidence codes: IEA electronic annotation

Any process that modulates the frequency, rate or extent of differentiation of CD4-positive, CD25-positive, alpha-beta regulatory T cells.

Genes annotated directly (1):
- KCNK18 (potassium two pore domain channel subfamily K member 18): involved in, IEA

Further genes annotated to more specific terms (1):
- BOLA-DRA (major histocompatibility complex, class II, DR alpha)

Identifier: GO:0032829
Synonyms: regulation of CD4-positive, CD25-positive, alpha-beta regulatory T lymphocyte differentiation; regulation of CD4-positive, CD25-positive, alpha-beta regulatory T-cell differentiation; regulation of CD4-positive, CD25-positive, alpha-beta regulatory T-lymphocyte differentiation
Parent terms: is a regulation of CD4-positive, alpha-beta T cell differentiation; is a regulation of regulatory T cell differentiation
Regulates: regulates CD4-positive, CD25-positive, alpha-beta regulatory T cell differentiation
Child terms with annotated genes: positive regulation of CD4-positive, CD25-positive, alpha-beta regulatory T cell differentiation (1)
